Organism: Mus musculus
Source: miEAA, miRWalk GO mature

microRNAs (6):
mmu-miR-15a-5p, mmu-miR-181a-5p, mmu-miR-340-5p, mmu-miR-96-5p, mmu-miR-124-3p, mmu-miR-17-5p

microRNA set: GO0030667 secretory granule membrane
